positive regulation of cellular response to hypoxia
Rattus norvegicus, Gene Ontology annotations

Any process that activates or increases the frequency, rate or extent of cellular response to hypoxia.

Identifier: GO:1900039
Synonyms: activation of cellular response to hypoxic stress; activation of cellular response to lowered oxygen tension; positive regulation of cellular response to hypoxic stress; positive regulation of cellular response to lowered oxygen tension; up regulation of cellular response to hypoxic stress; up regulation of cellular response to lowered oxygen tension
Parent terms: is a positive regulation of cellular process; is a positive regulation of response to stimulus; is a regulation of cellular response to hypoxia
Regulates: positively regulates cellular response to hypoxia
Aspect: biological process
Evidence codes: IMP mutant phenotype; ISO sequence orthology

Genes annotated directly (5):
- Dnmt3a (DNA methyltransferase 3 alpha): involved in, IMP PMID:23516428
- Ep300 (EP300 lysine acetyltransferase): involved in, IMP PMID:18586071; IMP PMID:19103185
- Grm5 (glutamate metabotropic receptor 5): involved in, IMP PMID:22034224
- Kcnk2 (potassium two pore domain channel subfamily K member 2): involved in, IMP PMID:24705172
- Mir145 (microRNA 145): acts upstream of or within, ISO
